# malate transmembrane transporter activity

Organism: Macaca mulatta
Source: Gene Ontology annotations
Aspect: molecular function
Evidence codes: IBA biological aspect of ancestor; IEA electronic annotation

Enables the transfer of malate from one side of a membrane to the other. Malate is a chiral hydroxydicarboxylic acid, hydroxybutanedioic acid. The (+) enantiomer is an important intermediate in metabolism as a component of both the TCA cycle and the glyoxylate cycle.

Genes annotated directly (2):
- SLC25A10 (solute carrier family 25 member 10): enables, IBA
- UCP2 (uncoupling protein 2): enables, IEA

Further genes annotated to more specific terms (1):
SLC25A11

Identifier: GO:0015140
Parent terms: is a C4-dicarboxylate transmembrane transporter activity
Child terms with annotated genes: oxoglutarate:malate antiporter activity (1)
